Organism: Homo sapiens
Source: MSigDB 2026.2.Hs, Human Phenotype Ontology

Members (13):
- BEST1 (bestrophin 1)
- CAPN5 (calpain 5)
- CTNNB1 (catenin beta 1)
- FZD4 (frizzled class receptor 4)
- IKBKG (inhibitor of nuclear factor kappa B kinase regulatory subunit gamma)
- LRP5 (LDL receptor related protein 5)
- LRP6 (LDL receptor related protein 6)
- LRRC32 (leucine rich repeat containing 32)
- NDP (norrin cystine knot growth factor NDP)
- NF1 (neurofibromin 1)
- TREX1 (three prime repair exonuclease 1)
- TSPAN12 (tetraspanin 12)
- ZNF408 (zinc finger protein 408)

Gene list: HP_RETINAL_NEOVASCULARIZATION
Retinal neovascularization. In ischemic retinal disease, neovascularization (NV) involves the sprouting of new vessels from pre-existent vessels. Ischemia invariably leads to the upregulation of Vascular Endothelial Growth Factor (VEGF) production. Most frequently the new vessels grow internal to the plane of the retina. However, intraretinal proliferation of new vessels can also occur. [PMID:23329331]
Exact source: HP:0030666
